Organism: Homo sapiens
Source: miEAA, NPInter mature

microRNAs (121):
- hsa-miR-100-3p
- hsa-miR-101-3p
- hsa-miR-103a-2-5p
- hsa-miR-10b-3p
- hsa-miR-1202
- hsa-miR-1206
- hsa-miR-1207-3p
- hsa-miR-1229-3p
- hsa-miR-1244
- hsa-miR-1250-5p
- hsa-miR-1253
- hsa-miR-1258
- hsa-miR-125b-5p
- hsa-miR-127-3p
- hsa-miR-1275
- hsa-miR-1289
- hsa-miR-129-1-3p
- hsa-miR-129-2-3p
- hsa-miR-1301-3p
- hsa-miR-1304-5p
- hsa-miR-1324
- hsa-miR-136-3p
- hsa-miR-138-2-3p
- hsa-miR-139-3p
- hsa-miR-149-3p
- hsa-miR-15a-3p
- hsa-miR-181a-3p
- hsa-miR-181b-5p
- hsa-miR-181d-5p
- hsa-miR-194-3p
- hsa-miR-199b-3p
- hsa-miR-205-3p
- hsa-miR-20a-3p
- hsa-miR-21-3p
- hsa-miR-2115-3p
- hsa-miR-2116-3p
- hsa-miR-214-3p
- hsa-miR-22-3p
- hsa-miR-224-3p
- hsa-miR-27a-3p
- hsa-miR-27b-3p
- hsa-miR-297
- hsa-miR-29a-3p
- hsa-miR-29b-2-5p
- hsa-miR-300
- hsa-miR-302a-3p
- hsa-miR-302b-3p
- hsa-miR-302d-3p
- hsa-miR-30a-3p
- hsa-miR-30d-3p
- hsa-miR-30e-3p
- hsa-miR-31-3p
- hsa-miR-3120-3p
- hsa-miR-3121-3p
- hsa-miR-3123
- hsa-miR-3133
- hsa-miR-3148
- hsa-miR-3149
- hsa-miR-3152-3p
- hsa-miR-3155a
- hsa-miR-3156-5p
- hsa-miR-3163
- hsa-miR-3170
- hsa-miR-3171
- hsa-miR-3184-5p
- hsa-miR-3185
- hsa-miR-320b
- hsa-miR-324-3p
- hsa-miR-33a-3p
- hsa-miR-340-3p
- hsa-miR-342-3p
- hsa-miR-34a-3p
- hsa-miR-361-3p
- hsa-miR-369-3p
- hsa-miR-374a-3p
- hsa-miR-374b-3p
- hsa-miR-374c-5p
- hsa-miR-378a-3p
- hsa-miR-383-5p
- hsa-miR-409-3p
- hsa-miR-423-3p
- hsa-miR-4271
- hsa-miR-4291
- hsa-miR-4311
- hsa-miR-4330
- hsa-miR-484
- hsa-miR-494-3p
- hsa-miR-508-3p
- hsa-miR-513a-3p
- hsa-miR-516a-3p
- hsa-miR-516b-3p
- hsa-miR-518a-3p
- hsa-miR-526b-3p
- hsa-miR-527
- hsa-miR-544a
- hsa-miR-548c-3p
- hsa-miR-549a-3p
- hsa-miR-550a-5p
- hsa-miR-551b-3p
- hsa-miR-561-3p
- hsa-miR-567
- hsa-miR-587
- hsa-miR-589-3p
- hsa-miR-590-3p
- hsa-miR-608
- hsa-miR-609
- hsa-miR-625-3p
- hsa-miR-626
- hsa-miR-641
- hsa-miR-655-3p
- hsa-miR-675-3p
- hsa-miR-7-1-3p
- hsa-miR-7-2-3p
- hsa-miR-711
- hsa-miR-761
- hsa-miR-769-3p
- hsa-miR-877-3p
- hsa-miR-891b
- hsa-miR-93-3p
- hsa-miR-935
- hsa-miR-938

microRNA set: ACLY
